GO term: pyruvate kinase activity
Species: Drosophila melanogaster
Database: Gene Ontology annotations
Description: Catalysis of the reaction: ADP + H+ + phosphoenolpyruvate = ATP + pyruvate.
Identifier: GO:0004743
Parent terms: is a phosphotransferase activity, alcohol group as acceptor
Aspect: molecular function
Evidence codes: IBA biological aspect of ancestor; IDA direct assay; IEA electronic annotation; IKR key residues; IMP mutant phenotype; ISS sequence or structural similarity

Genes annotated directly (1):
- PyK (Pyruvate kinase): enables, IMP PMID:17159148; IMP PMID:37792629; IDA PMID:38739777; IEA; 2 more

Shown not to apply (5):
- CG11249 (uncharacterized protein): enables, IKR PMID:39975507
- CG12229 (uncharacterized protein): enables, IKR PMID:39975507
- CG2964 (uncharacterized protein): enables, IKR PMID:39975507
- CG7069 (uncharacterized protein): enables, IKR PMID:39975507
- CG7362 (uncharacterized protein): enables, IKR PMID:39975507
